GO term: negative regulation of interleukin-17 production
Species: Bos taurus
Database: Gene Ontology annotations
Description: Any process that stops, prevents, or reduces the frequency, rate, or extent of production of any member of the interleukin-17 family of cytokines.
Identifier: GO:0032700
Synonyms: down regulation of interleukin-17 production; downregulation of interleukin-17 production; negative regulation of Cytotoxic T-lymphocyte-associated antigen 8 secretion; negative regulation of IL-17 production
Parent terms: is a negative regulation of cytokine production; is a regulation of interleukin-17 production
Regulates: negatively regulates interleukin-17 production
Aspect: biological process
Evidence codes: IEA electronic annotation

Genes annotated directly: involved in, IEA (8):
- IFNG (interferon gamma)
- FOXP3 (forkhead box P3)
- VSIR (V-set immunoregulatory receptor)
- IL12B (interleukin 12B)
- NCKAP1L (NCK associated protein 1 like)
- TGFB1 (transforming growth factor beta 1)
- ARG2 (arginase 2)
- IL27RA (interleukin 27 receptor subunit alpha)
